Organism: Homo sapiens
Source: Probes & Drugs

Targets (22):
- ANPEP (alanyl aminopeptidase, membrane): biochemical pActivity 6.17; cellular pActivity 5.93
- AOPEP (aminopeptidase O (putative)): inhibitor; drug target
- DNPEP (aspartyl aminopeptidase): inhibitor; drug target
- ENPEP (glutamyl aminopeptidase): inhibitor; drug target
- ERAP1 (endoplasmic reticulum aminopeptidase 1): cellular pActivity 4.75
- ERAP2 (endoplasmic reticulum aminopeptidase 2): cellular pActivity 6.11
- LAP3 (leucine aminopeptidase 3): biochemical pActivity 8.3
- LNPEP (leucyl and cystinyl aminopeptidase): inhibitor; drug target
- LTA4H (leukotriene A4 hydrolase): cellular pActivity 8.1
- LVRN (laeverin): inhibitor; drug target
- METAP1 (methionyl aminopeptidase 1): inhibitor; drug target
- METAP1D (methionyl aminopeptidase type 1D, mitochondrial): inhibitor; drug target
- METAP2 (methionyl aminopeptidase 2): inhibitor; drug target
- MMP2 (matrix metallopeptidase 2): biochemical pActivity 6.72
- MMP9 (matrix metallopeptidase 9): biochemical pActivity 5.82
- NPEPL1 (aminopeptidase like 1): inhibitor; drug target
- NPEPPS (aminopeptidase puromycin sensitive): inhibitor; biochemical pActivity 6.58
- RNPEP (arginyl aminopeptidase): inhibitor; drug target
- RNPEPL1 (arginyl aminopeptidase like 1): inhibitor; drug target
- XPNPEP1 (X-prolyl aminopeptidase 1): inhibitor; drug target
- XPNPEP2 (X-prolyl aminopeptidase 2): inhibitor; drug target
- XPNPEP3 (X-prolyl aminopeptidase 3): inhibitor; drug target

Compound: TOSEDOSTAT
